Gene set: commissural neuron axon guidance (GO:0071679)
Species: Drosophila melanogaster
Database: FlyEnrichr library GO Biological Process GeneRIF Predicted zscore
Set type: genes predicted for the term from their co-expression with genes already linked to it

Genes (34):
Delta pod1 Fak noc jing ed nkd AGO1 TBPH trn EcR Inx2 drl Cap-H2 nmo N pon S Tollo hbs Psi tara PlexB pzg Acn
CtBP emc Eph fz2 elav Utx stan Wnt5 fz
